Glutamate metabotropic receptors (GRM)
Homo sapiens, HGNC gene groups

The metabotropic glutamate receptors, or mGluR s, are a type of glutamate receptor that are active through an indirect metabotropic process. They are members of the group C family of G-protein-coupled receptors, or GPCRs. Like all glutamate receptors, mGluRs bind with glutamate, an amino acid that functions as an excitatory neurotransmitter.

Identifier: HGNC group 281
Parent terms: subgroup of G protein-coupled receptors, Class C metabotropic glutamate/pheromone; subgroup of Glutamate receptors

Members (8):
- GRM1 (glutamate metabotropic receptor 1)
- GRM2 (glutamate metabotropic receptor 2)
- GRM3 (glutamate metabotropic receptor 3)
- GRM4 (glutamate metabotropic receptor 4)
- GRM5 (glutamate metabotropic receptor 5)
- GRM6 (glutamate metabotropic receptor 6)
- GRM7 (glutamate metabotropic receptor 7)
- GRM8 (glutamate metabotropic receptor 8)
